Organism: Homo sapiens
Source: Enrichr library Rare Diseases AutoRIF ARCHS4 Predictions
Set type: genes associated with a disease
Resource: https://amp.pharm.mssm.edu/geneshot/

Genes (200):
F13B, APOC3, SERPINA5, MTARC2, ACSL1, FLVCR2, TICAM1, NR1I2, SERPINA4, TNIP1, C4B, VTN, MLXIPL, PCK2, HGFAC, INHBC, MAN2B1, FGL1, ORM2, BCL3, ACSM5, BHMT2, CYP2C9, GLUD1, FURIN,
SERPING1, APOC4-APOC2, SRC, AGT, TAT, C8B, HSD17B6, GLYAT, C8A, ITIH1, PLG, APOC1, RP4-608O15.3, ALDH4A1, C4BPA, SERPINC1, SLCO1B1, CYP4F2, UGT1A4, F7, PRODH2, ABCB4, UGT2B7, MST1, G6PC1,
OGFR, SERPINA11, HNMT, CYP2C18, FCGRT, TMEM127, MTND4P20, CYP4A22, HAO2, HNF4A, ACSM2B, RNF19B, CYP27A1, AMBP, ARG1, GJB1, TF, HRG, TDO2, CHMP4B, SLC28A1, ATRN, CFI, SEC16B, AKR1C4,
ITIH4, GRN, CERS2, FGB, FGA, ASGR2, ZC3H12A, C6, ARHGEF10L, MBL2, MAT1A, APOC2, UGT2B10, UGT2B4, PROC, TMEM176A, HPR, C3, OAF, ABCG8, GAA, C1S, ANGPTL3, CFH, SERPINA1,
GYS2, ADH6, FMO3, PXDC1, NR1H4, XXBAC-BPG116M5.17, SLCO2B1, NUCB1, SERPIND1, GATM, HGD, F11, EHHADH, HPN, TGOLN2, CYP2E1, ENTPD5, PCK1, TMPRSS6, LAMP1, ACOX2, SPSB1, C3P1, SLC39A14, F9,
ORM1, OTC, SLC22A1, OSGIN1, C2, HAO1, GLYCTK, NAT2, TOM1, CFHR3, SERPINF2, SEPHS2, C5, APOH, H6PD, SELENOP, MAPKAPK2, MGAT1, ITIH2, CYP2D6, ADH4, C9, ACOT12, HP, CTSZ,
A1CF, EPHX1, ALB, SLC2A2, APCS, FTCD, C1QC, CYP8B1, F2, AADAC, SDS, BAAT, SAA4, SLC25A47, PON1, NINJ1, CFB, CPB2, AGXT, CYP2C8, ITIH3, ANPEP, PLGLB2, AOX1, TMBIM1,
POR, AFM, HPD, SLC22A7, SQOR, KNG1, DPYS, FGG, AGXT2, HPX, APOA5, SLC38A3, SPHK1, PAH, UROC1, C4A, RP5-966M1.6, CYP4A11, ADH1A, FMO5, CFHR2, ANG, IL13RA1, CFHR5, PFKFB3

Gene set: EAF
